proteasome assembly (GO:0043248)
Danio rerio, FishEnrichr library GO Biological Process 2018

Set type: genes annotated to a Gene Ontology biological process

Genes (11):
- psmg2 (proteasome (prosome, macropain) assembly chaperone 2)
- psmd9 (proteasome 26S subunit, non-ATPase 9)
- psmd11a (proteasome 26S subunit, non-ATPase 11a)
- psmg1 (proteasome (prosome, macropain) assembly chaperone 1)
- psmd13 (proteasome 26S subunit, non-ATPase 13)
- psmd4b (proteasome 26S subunit ubiquitin receptor, non-ATPase 4b)
- psmd4a (proteasome 26S subunit ubiquitin receptor, non-ATPase 4a)
- elp2 (elongator acetyltransferase complex subunit 2)
- adrm1 (ADRM1 26S proteasome ubiquitin receptor)
- psmd11b (proteasome 26S subunit, non-ATPase 11b)
- pomp (proteasome maturation protein)
